# autosomal dominant palmoplantar keratoderma and congenital alopecia

Organism: Homo sapiens
Source: GenCC gene-disease validity submissions

Genes (1):
- GJA1 (gap junction protein alpha 1): limited (autosomal dominant, Ambry Genetics); strong (autosomal dominant, Genomics England PanelApp); supportive (autosomal dominant, Orphanet) PMID:25168385; limited (autosomal dominant, G2P) PMID:25168385

Identifier: MONDO:0007083
